Organism: Homo sapiens
Source: LncTarD

Positively regulated targets (1):
- SNX9 (sorting nexin 9): Hypertrophic scar, cell proliferation(+); PMID 33049375

Regulator (lncRNA or gene): HSRL
